Organism: Homo sapiens
Source: Probes & Drugs

Targets (5):
- ADRA2A (adrenoceptor alpha 2A): biochemical pActivity 5.4
- ADRA2B (adrenoceptor alpha 2B): biochemical pActivity 5.4
- ADRA2C (adrenoceptor alpha 2C): biochemical pActivity 5.4
- DRD1 (dopamine receptor D1): biochemical pActivity 8.05; cellular pActivity 7.68
- DRD2 (dopamine receptor D2): biochemical pActivity 6.1; cellular pActivity 5.78

Compound: A-86929
